Set: TG(18:2(9Z,12Z)/18:3(9Z,12Z,15Z)/18:2(9Z,12Z))
Species: Homo sapiens
Database: Harmonizome dataset HMDB Metabolites of Enzymes
Link: http://www.hmdb.ca/metabolites/HMDB52741
Set type: metabolite
Association: protein-metabolite associations by manual literature curation
Measurement: association by literature curation

Genes (34):
MOGAT1, CETP, LIPF, LIPC, CPT2, PNLIP, MTTP, PNLIPRP2, MOGAT3, CD36, APOA1, APOB, LIPA, APOA5, APOE, PNLIPRP1, LIPE, CES1, DGAT2, MGLL, DGAT1, CPT1B, MOGAT2, APOA4, CEL,
P4HB, LPL, PNPLA3, CPT1A, PNPLA4, LIPG, PLB1, APOC3, SLC27A1
